Organism: Rattus norvegicus
Source: Rat Genome Database disease ontology annotations
Evidence codes: ISO sequence orthology

Genes annotated directly (1):
- Nphp3 (nephrocystin 3): ISO from CTD; ISO from OMIM

Disease: Meckel syndrome 7
A Meckel syndrome that has material basis in an autosomal recessive mutation of the NPHP3 gene on chromosome 3q22.1.
Identifier: DOID:0070121
Synonyms: Goldston syndrome; Meckel-Gruber syndrome, type 7; Meckel like syndrome; Meckel syndrome, type 7; MKS7; NPHP3-related Meckel-like syndrome
Parent terms: is a Meckel syndrome; is a renal-hepatic-pancreatic dysplasia; is a Dandy Walker Cyst; is a Pancreatic Cyst
